Gene list: musashi1
Species: Homo sapiens
Database: Harmonizome dataset GeneRIF Biological Term Annotations
Set type: biological term
Association: gene-biological term associations from literature-supported statements describing functions of genes
Measurement: association by literature curation

Genes (8):
CDKN1A CD44 MSI1 NOTCH3 NOTCH1 ITGB1 PROM1 ELAVL1
